IL21 (Homo sapiens): relations recorded in MSigDB transcription factor motif sets

IL21 has its expression controlled by CDC5L; EGR1; EGR2; EGR3; FOXA2; FOXF2; FOXO3; GATA1; GFI1; IRF8; JUN; LEF1; NKX2-1; NR1H4; PITX2; POU1F1; POU2F1; POU3F1; POU3F2; STAT4.